Organism: Drosophila melanogaster
Source: Alliance of Genome Resources curated wild-type expression

Genes expressed here (9):
- cact (cactus): (wandering third instar larval stage, immunohistochemistry) PMID:12532402
- CaMKII (Calcium/calmodulin-dependent protein kinase II): (embryonic stage 17, immunohistochemistry) PMID:12617966; (embryonic stage 17(iv), immunohistochemistry) PMID:12617966
- Csp (Cysteine string protein): (third instar larval stage, immunohistochemistry) PMID:20626565
- dl (dorsal): (wandering third instar larval stage, immunohistochemistry) PMID:12532402
- Ip6k (Inositol hexakisphosphate kinase): (third instar larval stage, in situ reporter)
- NT1 (Neurotrophin 1): (embryonic stage, RNA in situ) PMID:19018662
- Ptx1 (Ptx1): (embryonic stage 16, in situ reporter) PMID:9431811
- shakB (shaking B): (embryonic stage 14, RNA in situ) PMID:10079511
- spz5 (spatzle 5): (embryonic stage, RNA in situ) PMID:19018662

Further genes annotated to more specific terms (3):
- nSyb (neuronal Synaptobrevin)
- NetB (Netrin-B)
- Tl (Toll)

Structure: muscle cell of A1-7 ventral longitudinal muscle 4
Any muscle cell (FBbt:00005074) that is part of some A1-7 ventral longitudinal muscle 4 (FBbt:00058433).
Identifier: FBbt:00000605
Synonyms: A1-7 vio3 cell; A1-7 VL4 cell; muscle cell of A1-7 ventral internal oblique 3
Parent terms: is a A1-7 ventral longitudinal muscle cell; is a muscle cell of ventral longitudinal muscle 4; part of A1-7 ventral longitudinal muscle 4
Child terms with annotated genes: muscle cell of abdominal 1 ventral longitudinal muscle 4 (3); muscle cell of abdominal 2 ventral longitudinal muscle 4 (1); muscle cell of abdominal 7 ventral longitudinal muscle 4 (2)
